YMB-1-E
Homo sapiens, Harmonizome dataset COSMIC Cell Line Gene CNV Profiles

Human breast cancer cell line; established from a 55 year-old female. (BRENDA Tissue and Enzyme Source Ontology, BTO_0002583)

Set type: cell line
Association: gene-cell line associations by copy number variation of gene across cell lines
Measurement: copy number variation by microarray

Low copy number (2):
RHD CROCC
